# Galloway-Mowat syndrome

Organism: Danio rerio
Source: Alliance of Genome Resources disease annotations
Evidence codes: IC inferred by curator; IEA electronic annotation

A syndrome that is characterized by developmental delay, progressive microcephaly, cerebral and cerebellar atrophy with extrapyramidal involvement, and optic atrophy.

Associated genes (2):
- nup133 (nucleoporin 133): implicated, IC PMID:30427554
- wdr73 (WD repeat domain 73): implicated via orthology, IEA based on WDR73 (Hsa)

Further genes annotated to more specific terms (6):
osgep, yrdc, wdr4, tp53rk, tprkb, nup107

Identifier: DOID:0080694
Synonyms: CAMOS; cerebellar ataxia with mental retardation, optic atrophy, and skin abnormalities; Galloway syndrome; GAMOS; microcephaly, hiatal hernia and nephrotic syndrome; microcephaly, hiatus hernia, and nephrotic syndrome
Parent terms: is a microcephaly; is a hiatus hernia; is a syndrome; is a nephrosis; is a primary cerebellar degeneration
Child terms with annotated genes: Galloway-Mowat syndrome 6 (1); Galloway-Mowat syndrome 7 (1); Galloway-Mowat syndrome 8 (1); Galloway-Mowat syndrome 10 (1); Galloway-Mowat syndrome 3 (1); Galloway-Mowat syndrome 4 (1); Galloway-Mowat syndrome 5 (1)
